regulation of protein ubiquitination (GO:0031396)
Caenorhabditis elegans, WormEnrichr library GO Biological Process GeneRIF

Set type: genes linked to the term through PubMed papers that mention both

Genes (48):
- aip-1 (AN1-type domain-containing protein)
- htas-1 (Histone H2A)
- zfp-1 (Zinc finger protein zfp-1)
- otub-1 (Ubiquitin thioesterase otubain-like)
- rpm-1 (E3 ubiquitin-protein ligase rpm-1)
- daf-16 (Forkhead box protein O)
- rad-23 (UV excision repair protein RAD23)
- polh-1 (DNA polymerase eta)
- xbp-1 (X-box-binding protein 1)
- cul-2 (Cullin-2)
- sma-6 (Serine/threonine-protein kinase receptor sma-6)
- klp-19 (Kinesin-like protein klp-19)
- cdc-48.1 (Transitional endoplasmic reticulum ATPase homolog 1)
- crt-1 (Calreticulin)
- hif-1 (Hypoxia-inducible factor 1;PAS domain-containing protein)
- lin-1 (ETS domain-containing protein)
- rle-1 (Regulation of longevity by E3 ubiquitin-protein ligase)
- rnf-5 (E3 ubiquitin ligase rnf-5;RING finger protein 5;RING-type E3 ubiquitin transferase)
- vhl-1 (von Hippel-Lindau tumor suppressor homolog)
- mig-32 (Polycomb group RING finger protein 3 homolog mig-32)
- mec-4 (Degenerin mec-4)
- fsn-1 (F-box/SPRY domain-containing protein 1)
- pmk-3 (Mitogen-activated protein kinase pmk-3;mitogen-activated protein kinase)
- smo-1 (Small ubiquitin-related modifier)
- nhr-25 (Nuclear hormone receptor family member nhr-25)
- uev-1 (Ubiquitin-conjugating enzyme E2 )
- tbx-2 (T-box protein 2)
- mat-3 (Cell division cycle protein 23 homolog)
- ubxn-3 (UBX domain-containing protein 3)
- ubc-18 (Ubiquitin-conjugating enzyme E2 ubc-18)
- ehs-1 (Eps15 (endocytosis protein) Homologous Sequence)
- ekl-1 (Tudor domain-containing protein)
- cdc-48.2 (Transitional endoplasmic reticulum ATPase homolog 2)
- let-60 (Ras protein let-60)
- efl-1 (E2F/DP family winged-helix DNA-binding domain-containing protein)
- sma-10 (Leucine-rich repeats and immunoglobulin-like domains protein sma-10)
- dot-1.1 (Histone-lysine N-methyltransferase, H3 lysine-79 specific)
- mex-3 (Growth-regulating factor;K Homology domain-containing protein)
- lin-35 (Retinoblastoma-like protein homolog lin-35)
- cdc-25.2 (M-phase inducer phosphatase;M-phase inducer phosphatase cdc-25.2)
- lin-23 (F-box domain-containing protein;F-box/WD repeat-containing protein lin-23)
- ufd-2 (Ubiquitin conjugation factor E4 ufd-2)
- gei-17 (E3 SUMO-protein ligase gei-17)
- wwp-1 (E3 ubiquitin-protein ligase wwp-1)
- max-1 (PH domain-containing protein)
- polk-1 (DNA polymerase kappa)
- bet-1 (Bromodomain-containing protein bet-1)
- glr-1 (Glutamate receptor 1)
